# L-alanine:2-oxoglutarate transaminase activity

Organism: Mus musculus
Source: Gene Ontology annotations
Aspect: molecular function
Evidence codes: IDA direct assay; IEA electronic annotation; IMP mutant phenotype; ISO sequence orthology; ISS sequence or structural similarity

Catalysis of the reaction: L-alanine + 2-oxoglutarate = pyruvate + L-glutamate.

Genes annotated directly (2):
- Gpt (glutamic pyruvic transaminase, soluble): enables, IDA PMID:15122758; IDA (occurs in cytosol) PMID:4747555; IEA; ISO
- Gpt2 (glutamic pyruvate transaminase (alanine aminotransferase) 2): enables, IMP (occurs in mitochondrial matrix) PMID:37414778; IMP (part of L-alanine biosynthetic process; occurs in mitochondrial matrix) PMID:37414778; IEA; ISS; 1 more

Identifier: GO:0004021
Synonyms: L-alanine:2-oxoglutarate aminotransferase activity
Parent terms: is a L-alanine:oxo-acid transaminase activity
